# transmembrane transporter complex

Organism: Homo sapiens
Source: miEAA, miRPathDB GO Cellular component mature

microRNAs (1):
hsa-miR-6867-5p
